RUNDC3A (Homo sapiens): relations recorded in MSigDB transcription factor motif sets

RUNDC3A has its expression controlled by ATF1; ATF2; ATF3; BACH1; BACH2; CREB1; E4F1; ETS1; ETS2; ETV7; FOXO4; GABPA; GABPB2; HSF1; JUN; MAZ; NR1H4; PAX4; REST; SMAD4; TCF3.